microRNA set: cellular response to norepinephrine stimulus (GO:0071874)
Species: Mus musculus
Database: miEAA, GO Annotations indirect mature

microRNAs (10):
mmu-miR-106a-5p, mmu-miR-135a-5p, mmu-miR-15a-5p, mmu-miR-16-5p, mmu-miR-17-5p, mmu-miR-200b-3p, mmu-miR-20a-5p, mmu-miR-34b-5p, mmu-miR-541-5p, mmu-miR-7b-5p
